Organism: Canis lupus familiaris
Source: Gene Ontology annotations
Aspect: biological process
Evidence codes: IEA electronic annotation

Genes annotated directly: involved in, IEA (10):
- CDK6 (cyclin dependent kinase 6)
- CTR9 (CTR9 homolog, Paf1/RNA polymerase II complex component)
- HOXA9 (homeobox A9)
- HOXB8 (homeobox B8)
- LEO1 (LEO1 homolog, Paf1/RNA polymerase II complex component)
- MEIS1 (Meis homeobox 1)
- MEIS2 (Meis homeobox 2)
- PAF1 (PAF1 homolog, Paf1/RNA polymerase II complex component)
- PTK2B (protein tyrosine kinase 2 beta)
- ZBTB16 (zinc finger and BTB domain containing 16)

Further genes annotated to more specific terms (27):
- C1QC (complement C1q C chain)
- CCL3 (chemokine (C-C motif) ligand 3)
- FBN1 (fibrillin 1)
- FBXW7 (F-box and WD repeat domain containing 7)
- FSTL3 (follistatin like 3)
- GPR137 (G protein-coupled receptor 137)
- GPR137B (G protein-coupled receptor 137B)
- GPR55 (G protein-coupled receptor 55)
- HOXA5 (homeobox A5)
- HOXA7 (homeobox A7)
- HSPA9 (heat shock protein family A (Hsp70) member 9)
- IL4 (interleukin 4)
- INPP5D (inositol polyphosphate-5-phosphatase D)
- KLF13 (KLF transcription factor 13)
- LDB1 (LIM domain binding 1)
- LRRC17 (leucine rich repeat containing 17)
- MAFB (MAF bZIP transcription factor B)
- MYC (MYC proto-oncogene, bHLH transcription factor)
- PRMT1 (protein arginine methyltransferase 1)
- QKI (QKI, KH domain containing RNA binding)
- RARA (retinoic acid receptor alpha)
- TCTA (T cell leukemia translocation altered)
- TMEM178A (transmembrane protein 178A)
- TNFAIP6 (TNF alpha induced protein 6)
- ZFP36 (ZFP36 ring finger protein)
- ZFP36L1 (ZFP36 ring finger protein like 1)
- ZFPM1 (zinc finger protein, FOG family member 1)

GO term: negative regulation of myeloid cell differentiation
Any process that stops, prevents, or reduces the frequency, rate or extent of myeloid cell differentiation.
Identifier: GO:0045638
Synonyms: down regulation of myeloid cell differentiation; down-regulation of myeloid cell differentiation; downregulation of myeloid cell differentiation
Parent terms: is a negative regulation of cell differentiation; is a regulation of myeloid cell differentiation
Regulates: negatively regulates myeloid cell differentiation
Child terms with annotated genes: negative regulation of myeloid leukocyte differentiation (21); negative regulation of erythrocyte differentiation (7); negative regulation of megakaryocyte differentiation (1)
